Organism: Mus musculus
Source: miEAA, miRTarBase mature

microRNAs (8):
- mmu-miR-1962
- mmu-miR-26a-5p
- mmu-miR-465a-3p
- mmu-miR-465b-3p
- mmu-miR-465c-3p
- mmu-miR-485-5p
- mmu-miR-879-5p
- mmu-miR-9-5p

microRNA set: Foxk2
